# ZNF48 (zinc finger protein 48)

Organism: Homo sapiens
Source: ChEA3, Enrichr query co-occurrence library
Content: the 300 genes that most often appear with the factor in gene lists submitted for enrichment analysis

Co-occurring genes (298):
DDR2, TBC1D10B, ZNF768, SRCAP, SOX4, FOS, POLR1G, DCTPP1, GDF15, ZNF771, HOOK2, DDIT4, FANCA, TTYH3, NCOA3, DBN1, LFNG, DNPEP, PKN1, STMN3, LMNA, EGR1, SEPHS2, PRXL2A, ZNF668,
H2AX, CD2BP2, FBXL19, PFKFB3, PDLIM7, MEX3A, BCL9L, CEBPB, CAMTA1, HHAT, EPRS1, ZNF688, ITGAL, SBK1, PDE4A, CDC25A, ZFP36L1, SMAD7, SPHK2, ZNF689, ZNF764, SEPTIN1, BHLHE40, ZMIZ1, CELSR1,
INAVA, ERBB2, VSIG2, PPP1R15A, WSB1, NAGLU, POLR1B, IQCE, PHGDH, PXDN, DIPK1B, ATF4, CHD6, BACH2, MAP4K4, B3GNT2, NOL4L, FBRS, PRR14, LRIG1, KEAP1, SMIM29, PLK1, IRF1, KRI1,
ZNF747, EEF1A2, FOSL2, TRIB1, RMI2, TRAF3, GC, SLC7A5, PATZ1, GRWD1, KDM4B, FADS1, ZNF646, ERRFI1, AHRR, TMEM250, ARHGEF2, SLC1A5, SLC44A2, HOOK1, SNN, NOTCH1, FOXO1, FSCN1, CCDC85B,
MAZ, CCDC86, SNAPC4, CBX7, NEURL1, KIF21B, GPSM1, OSER1, JDP2, GPR137, OIP5, ZBTB40, ATP6V0A1, DGKQ, RABEP2, MRPL4, CREM, ZNF512B, JUN, PTPN1, CELSR3, CSTB, NFKBIL1, CTDSP2, PPAN,
CAVIN1, RCOR2, LZTS2, PPDPF, LDLR, ZCCHC24, KIF11, TMEM132A, CIRBP, SIVA1, INO80, ITM2C, AP1M2, MRPS12, EGR2, FASN, RPS19BP1, FCGR2A, PTMA, DNMT3B, MIDN, MACROD1, ID3, ZNF629, FBRSL1,
CREB5, TRIM28, CYRIB, BRWD1, SPRED2, MARCKSL1, ATG4D, SEC14L3, CTIF, GKN1, BCAT2, SMPD3, DNMT1, GNPDA1, TUBG1, NSD1, PPIF, ATXN2L, SETD1A, RSL1D1, ABCB1, MXD3, ICAM1, LMNB1, ESRRA,
F11R, BLM, P2RY11, PPP1R14B, PDGFB, TSKU, HMGA1, TGIF1, PRPF19, ZNF785, TRMT61A, KLHDC9, FBH1, GNA12, FURIN, MKNK2, GRB7, LITAF, IRF2BPL, STAT1, TMEM109, GRK6, PRNP, NOTCH2, RCC2,
APEH, TCF7L1, FZD2, RAB40C, NR4A1, LMTK3, ZFHX3, DPYSL2, NFIL3, SOCS1, EFNA2, IRS2, ARHGAP45, MYC, TMEM268, ARID3A, RTEL1, SIX5, ALDOA, SLC39A11, CPEB4, VCL, SYNGR1, RARA, RRS1,
FZR1, PLEKHG4, SREBF1, FEN1, NUDT22, AGRN, MLF2, PRDM1, ADO, YDJC, RPS6KA2, SPRY4, BBC3, PEX10, PPP1R12C, NUPR1, RAVER1, SLC19A1, HSD17B1, ACTN1, FEM1C, MYL11, AGPAT2, EPS8L1, SHISA5,
RPS6KA4, TRMT112, PDPK1, PDRG1, UCKL1, LONP1, KDM6B, BCKDK, PRXL2B, TFAM, CXXC5, NCOR2, JUNB, SBNO2, CTDSP1, TRIP6, SGF29, CTSD, CCND1, ZFP36L2, JARID2, DGKD, RUSC1, BMAL1, CIC,
HSD3B7, EIF3G, IMPDH2, STK11, DLGAP5, HELZ2, GSE1, GDAP1L1, TNFRSF14, LLGL2, GATD3, TRPT1, BRAT1, S100A10, TNC, TNRC18, ICAM5, FTH1, ATAD3A, AURKAIP1, SLC43A2, NR5A2, SMAD3
